Organism: Homo sapiens
Source: Harmonizome dataset PFOCR Pathway Figure Associations 2024
Set type: pathway
Association: protein-pathway associations extracted from figures in published literature
Measurement: association by literature curation

Genes (9):
CTNNB1, DKK1, DKK2, DKK4, EDA, LEF1, SHH, SOX18, SOX2

Gene set: PMC2850388__F7
Dkk4 and Eda Regulate Distinctive Developmental Mechanisms for Subtypes of Mouse Hair (Pathway Figure Optical Character Recognition, )
Study: PMC2850388
Link: https://pfocr.wikipathways.org/figures/PMC2850388__F7.html
